Organism: Homo sapiens
Source: GenCC gene-disease validity submissions

Genes (1):
- COL2A1 (collagen type II alpha 1 chain): supportive (autosomal dominant, Orphanet) PMID:15671297

Disease: autosomal dominant rhegmatogenous retinal detachment
Identifier: MONDO:0016202
